# GOBP_POSITIVE_REGULATION_OF_MACROAUTOPHAGY

Organism: Homo sapiens
Source: MSigDB 2026.2.Hs, GO biological process

positive regulation of macroautophagy

Members (88):
- MUL1 (mitochondrial E3 ubiquitin protein ligase 1)
- VDAC1 (voltage dependent anion channel 1)
- RALB (RAS like proto-oncogene B)
- DELE1 (DAP3 binding cell death enhancer 1)
- CALCOCO2 (calcium binding and coiled-coil domain 2)
- RAB3GAP1 (RAB3 GTPase activating protein catalytic subunit 1)
- SESN2 (sestrin 2)
- TOM1 (target of myb1 membrane trafficking protein)
- LRSAM1 (leucine rich repeat and sterile alpha motif containing 1)
- LACRT (lacritin)
- BECN1 (beclin 1)
- ATM (ATM serine/threonine kinase)
- BAG3 (BAG cochaperone 3)
- UBE2A (ubiquitin conjugating enzyme E2 A)
- ADRB2 (adrenoceptor beta 2)
- EIF2AK1 (eukaryotic translation initiation factor 2 alpha kinase 1)
- USP33 (ubiquitin specific peptidase 33)
- DCN (decorin)
- IKBKG (inhibitor of nuclear factor kappa B kinase regulatory subunit gamma)
- OPTN (optineurin)
- BNIP3L (BCL2 interacting protein 3 like)
- EPM2A (EPM2A glucan phosphatase, laforin)
- TRIM13 (tripartite motif containing 13)
- CDC37 (cell division cycle 37, HSP90 cochaperone)
- WAC (WW domain containing adaptor with coiled-coil)
- SPTLC1 (serine palmitoyltransferase long chain base subunit 1)
- WDR45 (WD repeat domain 45)
- WDR24 (WD repeat domain 24)
- NOD2 (nucleotide binding oligomerization domain containing 2)
- CSNK2A1 (casein kinase 2 alpha 1)
- FYCO1 (FYVE and coiled-coil domain autophagy adaptor 1)
- PIP4K2A (phosphatidylinositol-5-phosphate 4-kinase type 2 alpha)
- SMCR8 (SMCR8-C9orf72 complex subunit)
- SESN3 (sestrin 3)
- SNX7 (sorting nexin 7)
- GNAI3 (G protein subunit alpha i3)
- TRIM32 (tripartite motif containing 32)
- CDK5RAP3 (CDK5 regulatory subunit associated protein 3)
- RNF31 (ring finger protein 31)
- HSPB8 (heat shock protein family B (small) member 8)
- PINK1 (PTEN induced kinase 1)
- SH3GLB1 (SH3 domain containing GRB2 like, endophilin B1)
- AMBRA1 (autophagy and beclin 1 regulator 1)
- SNX4 (sorting nexin 4)
- PIP4K2C (phosphatidylinositol-5-phosphate 4-kinase type 2 gamma)
- ZDHHC19 (zDHHC palmitoyltransferase 19)
- ATP5IF1 (ATP synthase inhibitory factor subunit 1)
- SESN1 (sestrin 1)
- STING1 (stimulator of interferon response cGAMP interactor 1)
- IRGM (immunity related GTPase M)
- HTT (huntingtin)
- HDAC6 (histone deacetylase 6)
- SLC25A4 (solute carrier family 25 member 4)
- GPSM1 (G protein signaling modulator 1)
- VPS13D (vacuolar protein sorting 13 homolog D)
- FBXO7 (F-box protein 7)
- SIRT1 (sirtuin 1)
- UFL1 (UFM1 specific ligase 1)
- SLC25A5 (solute carrier family 25 member 5)
- RUFY4 (RUN and FYVE domain containing 4)
- SNX18 (sorting nexin 18)
- CERS1 (ceramide synthase 1)
- PIP4K2B (phosphatidylinositol-5-phosphate 4-kinase type 2 beta)
- C9orf72 (C9orf72-SMCR8 complex subunit)
- TOMM7 (translocase of outer mitochondrial membrane 7)
- HK2 (hexokinase 2)
- WIPI1 (WD repeat domain, phosphoinositide interacting 1)
- CHEK2 (checkpoint kinase 2)
- ATG2A (autophagy related 2A)
- RAB3GAP2 (RAB3 GTPase activating non-catalytic protein subunit 2)
- KAT5 (lysine acetyltransferase 5)
- STUB1 (STIP1 homology and U-box containing protein 1)
- HUWE1 (HECT, UBA and WWE domain containing E3 ubiquitin protein ligase 1)
- PRKN (parkin RBR E3 ubiquitin protein ligase)
- MOAP1 (modulator of apoptosis 1)
- PRKAA2 (protein kinase AMP-activated catalytic subunit alpha 2)
- BNIP3 (BCL2 interacting protein 3)
- DDRGK1 (DDRGK domain containing 1)
- MAP3K7 (mitogen-activated protein kinase kinase kinase 7)
- TSC2 (TSC complex subunit 2)
- SPTLC2 (serine palmitoyltransferase long chain base subunit 2)
- TBK1 (TANK binding kinase 1)
- IL4 (interleukin 4)
- ELAPOR1 (endosome-lysosome associated apoptosis and autophagy regulator 1)
- SCOC (short coiled-coil protein)
- SNX30 (sorting nexin family member 30)
- UVRAG (UV radiation resistance associated)
- KDR (kinase insert domain receptor)

Exact source: GO:0016239
